# geranylgeranyl diphosphate biosynthetic process

Organism: Canis lupus familiaris
Source: Gene Ontology annotations
Aspect: biological process
Evidence codes: IEA electronic annotation

The chemical reactions and pathways resulting in the formation of geranylgeranyl diphosphate.

Genes annotated directly: involved in, IEA (6):
FDPS, HMGCS1, IDI1, MVD, PMVK, MVK

Identifier: GO:0033386
Synonyms: geranylgeranyl diphosphate anabolism; geranylgeranyl diphosphate biosynthesis; geranylgeranyl diphosphate formation; geranylgeranyl diphosphate synthesis
Parent terms: is a phospholipid biosynthetic process; is a terpenoid biosynthetic process; is a geranylgeranyl diphosphate metabolic process
